Organism: Drosophila melanogaster
Source: FlyEnrichr library GO Biological Process GeneRIF Predicted zscore
Set type: genes predicted for the term from their co-expression with genes already linked to it

Genes (55):
- ALiX (ALG-2 interacting protein X)
- alpha-Spec (alpha Spectrin)
- Arp1 (Actin-related protein 1)
- beta-Spec (beta Spectrin)
- cher (cheerio)
- Cog7 (Component of oligomeric golgi complex 7)
- cora (coracle)
- crc (cryptocephal)
- cv-2 (crossveinless 2)
- Dad (Daughters against dpp)
- Dark (Death-associated APAF1-related killer)
- Diap1 (Death-associated inhibitor of apoptosis 1)
- dl (dorsal)
- Dredd (Death related ced-3/Nedd2-like caspase)
- EndoGI (Endonuclease G inhibitor)
- gammaCOP (Coat Protein (coatomer) gamma)
- gbb (glass bottom boat)
- Gli (Gliotactin)
- Hem (HEM-protein)
- Ide (Insulin degrading metalloproteinase)
- IP3K2 (Inositol 1,4,5-triphosphate kinase 2)
- Itpr (Inositol 1,4,5,-trisphosphate receptor)
- Kdm2 (Lysine demethylase 2)
- kst (karst)
- l(2)gd1 (lethal (2) giant discs 1)
- mew (multiple edematous wings)
- mib1 (mind bomb 1)
- mthl10 (methuselah-like 10)
- mthl5 (methuselah-like 5)
- Myo31DF (Myosin 31DF)
- mys (myospheroid)
- Nrx-IV (Neurexin IV)
- p130CAS (p130CAS)
- Pcf11 (Pcf11 cleavage and polyadenylation factor subunit)
- PGRP-LF (Peptidoglycan recognition protein LF)
- Pi3K59F (Phosphatidylinositol 3-kinase 59F)
- pigs (pickled eggs)
- puc (puckered)
- Rel (Relish)
- rols (rolling pebbles)
- Sara (Smad anchor for receptor activation)
- scb (scab)
- sd (scalloped)
- shrb (shrub)
- Socs36E (Suppressor of cytokine signaling at 36E)
- Spn42Da (Serpin 42Da)
- SREBP (Sterol regulatory element binding protein)
- stac (staccato)
- stck (steamer duck)
- Tep4 (Thioester-containing protein 4)
- trio (trio)
- unc-5 (unc-5)
- Uvrag (UV-resistance associated gene)
- Vps2 (Vacuolar protein sorting 2)
- Xbp1 (X box binding protein-1)

Set: JNK cascade (GO:0007254)
